Pathway: visual phototransduction pathway
Species: Rattus norvegicus
Database: Rat Genome Database Pathway Ontology annotations
Description: The signaling pathway initiated by light-induced isomerization of 11-cis retinal and subsequent activation of its photoreceptors in rods and cones.
Identifier: PW:0000962
Parent terms: is a photosignal transduction pathway; is a vitamin A and metabolites signaling pathway; is a sensory system signaling pathway; part of vitamin A homeostasis
Child terms with annotated genes: altered visual phototransduction pathway (8)
Evidence codes: IEA electronic annotation; ISO sequence orthology; TAS traceable author statement

Genes annotated directly (32):
- Arr3 (arrestin 3): ISO PMID:21824527; ISO PMID:22074925
- Cimip3 (ciliary microtubule inner protein 3): ISO PMID:22074925
- Cnga1 (cyclic nucleotide gated channel subunit alpha 1): TAS PMID:12087135; IEA from KEGG
- Cnga3 (cyclic nucleotide gated channel subunit alpha 3): TAS PMID:12087135
- Cngb1 (cyclic nucleotide gated channel subunit beta 1): TAS PMID:12087135; IEA from KEGG
- Cngb3 (cyclic nucleotide gated channel subunit beta 3): ISO PMID:12087135
- Gnat1 (G protein subunit alpha transducin 1): IEA from KEGG; ISO PMID:22074925
- Gnat2 (G protein subunit alpha transducin 2): IEA from KEGG; ISO PMID:22074925
- Gnb1 (G protein subunit beta 1): IEA from KEGG; ISO PMID:22074925
- Gnb3 (G protein subunit beta 3): ISO PMID:22074925
- Gnb5 (G protein subunit beta 5): ISO PMID:22074925
- Gngt1 (G protein subunit gamma transducin 1): IEA from KEGG; ISO PMID:22074925
- Gngt2 (G protein subunit gamma transducin 2): ISO PMID:22074925
- Grk1 (G protein-coupled receptor kinase 1): IEA from KEGG; ISO PMID:21903131
- Guca1a (guanylate cyclase activator 1A): IEA from KEGG; ISO PMID:22074925
- Guca1b (guanylate cyclase activator 1B): IEA from KEGG; ISO PMID:22074925
- Gucy2e (guanylate cyclase 2E): IEA from KEGG; ISO PMID:22074925
- Gucy2f (guanylate cyclase 2F): IEA from KEGG; ISO PMID:22074925
- Opn1mw (opsin 1, medium wave sensitive): ISO PMID:21704730
- Opn1sw (opsin 1, short wave sensitive): ISO PMID:21704730
- Pde6a (phosphodiesterase 6A): IEA from KEGG; ISO PMID:15224133
- Pde6b (phosphodiesterase 6B): IEA from KEGG; ISO PMID:15224133
- Pde6c (phosphodiesterase 6C): ISO PMID:15224133
- Pde6g (phosphodiesterase 6G): ISO PMID:15224133
- Pde6h (phosphodiesterase 6H): ISO PMID:15224133
- Rcvrn (recoverin): IEA from KEGG; ISO PMID:22074925
- Rgs9 (regulator of G-protein signaling 9): IEA from KEGG; ISO PMID:22074925
- Rgs9bp (regulator of G protein signaling 9 binding protein): ISO PMID:22074925
- Rho (rhodopsin): IEA from KEGG; ISO PMID:21704730
- Sag (S-antigen visual arrestin): ISO PMID:21824527; ISO PMID:22074925
- Slc24a1 (solute carrier family 24 member 1): IEA from KEGG; ISO PMID:18690016
- Slc24a2 (solute carrier family 24 member 2): ISO PMID:18690016

Genes annotated directly: IEA from KEGG (9):
Arrb1, Arrb2, Calm1, Calm2, Calm3, Calml3, Calml5, Gnat3, Gucy2d
